tic disorder
Rattus norvegicus, Rat Genome Database disease ontology annotations

A specific developmental disorder that is characterized by the persistent presence of involuntary brief movements or sounds occurring intermittently and unpredictably out of a background of normal motor activity.

Identifier: DOID:2769
Synonyms: childhood tic disorder; childhood tic disorders; Motor Tic Disorder; Motor Tic Disorders; PHONIC TICS; Post Traumatic Tic Disorder
Parent terms: is a specific developmental disorder; is a movement disease; is a Neurodevelopmental Disorders
Child terms with annotated genes: Gilles de la Tourette syndrome (13)
Evidence codes: ISO sequence orthology

Genes annotated directly (9):
- Alk (ALK receptor tyrosine kinase): ISO from ClinVar PMID:25741868
- Camk2a (calcium/calmodulin-dependent protein kinase II alpha): ISO from ClinVar
- Drd4 (dopamine receptor D4): ISO from CTD PMID:20731709
- Rai1 (retinoic acid induced 1): ISO from ClinVar PMID:25741868
- Slc6a3 (solute carrier family 6 member 3): ISO from CTD PMID:19120712
- Spast (spastin): ISO from ClinVar PMID:11039577
- Spred1 (sprouty-related, EVH1 domain containing 1): ISO from ClinVar PMID:19920235
- Tcf4 (transcription factor 4): ISO from ClinVar PMID:24126932
- Trio (trio Rho guanine nucleotide exchange factor): ISO from ClinVar

Further genes annotated to more specific terms (11):
- Tdo2 (tryptophan 2,3-dioxygenase)
- Mecp2 (methyl CpG binding protein 2)
- Baiap2 (BAR/IMD domain containing adaptor protein 2)
- Sox5 (SRY-box transcription factor 5)
- Drd2 (dopamine receptor D2)
- Celsr3 (cadherin, EGF LAG seven-pass G-type receptor 3)
- Hdc (histidine decarboxylase)
- Hcn4 (hyperpolarization activated cyclic nucleotide-gated potassium channel 4)
- Slitrk1 (SLIT and NTRK-like family, member 1)
- Drd3 (dopamine receptor D3)
- Met (MET proto-oncogene, receptor tyrosine kinase)
